microRNA set: GCUACAU
Species: Gallus gallus
Database: miEAA, miRBase Seed family mature

microRNAs (3):
- gga-miR-222b-3p
- gga-miR-221-3p
- gga-miR-222a
